orofaciodigital syndrome 18
Homo sapiens, GenCC gene-disease validity submissions

Identifier: MONDO:0054770

Genes (1):
- IFT57 (intraflagellar transport 57): limited (unknown, Labcorp Genetics (formerly Invitae)) PMID:26655555 PMID:27060890; limited (autosomal recessive, PanelApp Australia) PMID:27060890
